Gene set: snap23
Organism: Homo sapiens
Source: Harmonizome dataset GeneRIF Biological Term Annotations
Set type: biological term
Association: gene-biological term associations from literature-supported statements describing functions of genes
Measurement: association by literature curation
synaptosomal-associated protein, 23kDa. Specificity of vesicular transport is regulated, in part, by the interaction of a vesicle-associated membrane protein termed synaptobrevin/VAMP with a target compartment membrane protein termed syntaxin. These proteins, together with SNAP25 (synaptosome-associated protein of 25 kDa), form a complex which serves as a binding site for the general membrane fusion machinery. Synaptobrevin/VAMP and syntaxin are believed to be involved in vesicular transport in most, if not all cells, while SNAP25 is present almost exclusively in the brain, suggesting that a ubiquitously expressed homolog of SNAP25 exists to facilitate transport vesicle/target membrane fusion in other tissues. The protein encoded by this gene is structurally and functionally similar to SNAP25 and binds tightly to multiple syntaxins and synaptobrevins/VAMPs. It is an essential component of the high affinity receptor for the general membrane fusion machinery and is an important regulator of transport vesicle docking and fusion. Two alternative transcript variants encoding different protein isoforms have been described for this gene. [provided by RefSeq, Jul 2008] (NCBI Entrez Gene Database, 8773)

Genes (10):
SNAP23, STX3, SNAP25, VAMP2, VAMP3, STX2, VAMP1, STX1A, CAPN1, STX12
